Organism: Danio rerio
Source: ZFIN single-gene phenotypes, by affected structure or process
Aspect: zebrafish anatomy

Genes whose perturbation gives this phenotype (13):
- abcc6a (ATP binding cassette subfamily C member 6a): (biomineral tissue development increased process quality) abcc6a<sa963/sa963> ZDB-PUB-180722-16; (biomineral tissue development increased occurrence) AB + MO3-abcc6a ZDB-PUB-180722-16
- bka: (curved) bka<tft38/tft38> (AB) ZDB-PUB-110119-23
- bmp1a (bone morphogenetic protein 1a): (increased curvature) bmp1a<tm317a/tm317a> ZDB-PUB-120410-3
- casr (calcium sensing receptor): (skeletal system development process quality) WT + MO1-casr ZDB-PUB-130825-2
- dro: (has fewer parts of type neural arch) dro<tft92/tft92> (AB) ZDB-PUB-110119-23
- gja1b (gap junction protein alpha 1b): (morphology) gja1b<tl28d/+> ZDB-PUB-160430-1
- hes6 (hes family bHLH transcription factor 6): (posterior region morphology) hes6<zf2172/zf2172>; hu5939Tg ZDB-PUB-180407-4; (posterior region morphology) hes6<zf2172/zf2172> ZDB-PUB-180407-4
- kif7 (kinesin family member 7): (morphology) kif7<co63/co63> (AB) ZDB-PUB-230528-45
- msmo1 (methylsterol monooxygenase 1): (ossification increased process quality) msmo1<nu7/nu7> ZDB-PUB-200521-6; (ossification increased process quality) msmo1<nu81/+>; msmo1<nu7/+> ZDB-PUB-200521-6; (malformed) msmo1<nu7/nu7> ZDB-PUB-200521-6; 1 more
- snai1a (snail family zinc finger 1a): (ossified) AB + MO4-snai1a ZDB-PUB-100317-12
- trpv6 (transient receptor potential cation channel, subfamily V, member 6): (cartilaginous) trpv6<t25927/t25927> ZDB-PUB-110628-15
- unm_tft74: (curved) unm_tft74<tft74/tft74> (AB) ZDB-PUB-110119-23
- unm_tft99: (has fewer parts of type neural arch) unm_tft99<tft99/tft99> (AB) ZDB-PUB-110119-23

Further genes annotated to more specific terms (189):
3m76, 4m99, adamts9, adgrg6, admp, adrb3b, aldh1a2, apela, asb15b, atp6v1h, b3galt6, b9d2, bbs2, bbs5, bhu, blo, bmp2a, bmp6, bmp7b, bncs, camk2b1, cby1, cc2d2a, ccdc57, cdkl5,
celsr1a, cep290, cfap20, cfap298, chd7, chrd, chst6, clec11a, cmn, col1a1a, col1a1b, col1a2, col22a1, col27a1a, col2a1a, col8a1a, col9a1c, comp, crtap, csf1ra, csf1rb, ctsk, cyp26b1, daw1, dlx3b,
dml, dmrt3a, dnaaf1, dnah10, dstyk, duk, dync1li1, dync2i2, eda, edar, efemp1, elv, enpp1, entpd5a, evx1, exosc3, falkor, fap, fgfr3, foxc1a, gba1, gdf5, gim, gnav1, golgb1,
gpc4, gpr137ba, hamp, hmx1, hoxb13a, hoxb5a, hoxb6a, hoxc13a, hoxc6a, ids, igfbp5a, imoo, jag1a, jag1b, kai, katnb1, kcnk5b, kif6, knz, lef1, lev, lgmn, llgl1, lm-432, lm1-116,
lm1-343, lm1-372, lm1-411, lm1-421, lm1-422, lm1-584, lm2-136, lm2-307, lm2-383, lm2-387, lm2-439, lm2-474, lm2-591, lrif1, lrp5, ltbp1, mafbb, mak, mapk7, meox1, mitfa, mks1, mmp13a.1, mmp17b, neu1,
ngs, nkx3-2, npc2.1, nphp1, p3h1, piezo1, pkd2l1, plod2, ppp2r3b, prkcz, ptch2, ptk7a, puff, pum2, rabl3, rmrp, rpgrip1l, rpz, rspo2, scd, scxa, sh3pxd2b, shoc2, shox, slc12a7a,
slc39a8, slc40a1, slc6a9, smchd1, smok, smyhc1, socs4, sox6, sp7, sspo, stat3, tats, tbx6, tbxta, tgfb3, tgfbr3, tmem38b, tmem67, tonsl, traf6, trappc11, trpm7, tshr, ttll11, unm_mh18,
unm_t30633, unm_tft72, urp2, uts2r3, vangl2, vav2, waslb, wat, wnt16, wnt5b, wrn, xpr1b, zmynd10, znf526

Phenotype: postcranial axial skeleton
The post-cranial structural components forming the long axis of the vertebrate body; in Danio, consisting of the notochord, vertebrae, ribs, supraneurals, intermuscular bones, and unpaired median fins.
Identifier: ZFA:0000317
Synonyms: axial skeleton
Parent terms: is a anatomical entity; is a skeletal system
Child terms with annotated genes: supraneural (2); intermuscular bone (3); axial fin skeleton (51); postcranial axial cartilage (1); vertebral column (168)
